Organism: Homo sapiens
Source: DSigDB
Evidence: ChEMBL activity

Targets (1):
- EHMT2 (euchromatic histone lysine methyltransferase 2): Potency 15848.9 nM

Compound: MUSCARINE
